anemia, congenital dyserythropoietic, type 1a
Homo sapiens, GenCC gene-disease validity submissions

Identifier: MONDO:0009135

Genes (1):
- CDAN1 (codanin 1): definitive (autosomal recessive, Ambry Genetics); definitive (autosomal recessive, ClinGen) PMID:16098079 PMID:24196372; strong (autosomal recessive, Labcorp Genetics (formerly Invitae)) PMID:12434312 PMID:16098079
